Kinase: MAP2K2 (mitogen-activated protein kinase kinase 2)
Organism: Homo sapiens
Source: KEA3, prePPI library
Content: binding partners predicted by PrePPI

Interacting proteins (455):
STAT1, KSR1, CSNK1A1L, MAPK1, RPS6KA1, PAK3, ARHGEF2, PAK1, SPRED3, CDK10, TNK1, GSK3B, RIPK2, GRK2, SGSM3, TXN, SRPK3, MAP4K1, GNB2, DUSP3, STK11, MAPK8IP2, ARHGDIA, GRK1, PDPK1,
CSNK1D, ESR1, TTBK1, HIPK4, ERN2, MAP3K9, ITSN1, WNK2, NCK1, SNW1, ARHGEF18, PPP2CA, PPP1CA, VRK3, PTK2B, CDK9, GPS1, NEK11, DUSP9, NR1H2, RIOK2, RAB40C, TRAF2, FGFR2, MAPK13,
ARHGEF4, ARHGEF38, MARK2, LAMTOR3, MCC, TGFBR1, VAV2, PAK6, STK32C, CDC42BPA, PAK2, EPHB4, GPS2, MIB2, ERBB4, MAPK4, SRC, MAP2K3, ACTL6A, PSKH1, YWHAG, PAK4, MAP3K4, EPHA10, MAPKAPK5,
KRAS, RIOK3, NUAK1, CASP9, DBNL, XPO1, RAF1, DGKZ, RASSF1, STK38L, VAV3, SRPK2, CCNDBP1, RARA, ULK1, MAP3K13, STK3, LIMK1, SH2D3A, STK17B, VARS1, STK25, CDK5R1, MAP4K5, AGAP3,
MRAS, TRIB1, UBL4A, FGFR3, MAPK12, PHLDA3, HCK, ITK, PLK1, RHOA, GRK4, CSNK2A1, CAMK1D, SOS1, DAPK1, MBD3, AXIN1, TRIO, TGFBR2, MAP3K12, RGS19, CDK13, EP300, MAPK14, PRKCA,
MAP2K5, LATS2, MIF, MAPK8IP1, RXRA, BTK, CAMKK2, STAT3, YWHAQ, CCNB1, FYN, NPR1, TP73, GRK5, CKS1B, PRKCG, HSF1, ROCK1, RET, CDK7, PRKCE, NFKBIB, RAP1A, RABL6, AKT2,
TSC2, CSNK1A1, FZR1, CAMK2G, CHUK, CAMK2B, ARHGAP6, RAP2B, MAP3K6, CLK1, MINK1, LRRK1, BRSK2, GRAP, PTPN11, LCK, MAP2K1, KSR2, MATK, MAP2K2, PIN1, INSR, TNK2, MAP2K7, CDKN1A,
FES, MAPK11, STMN3, MYO9B, CSNK1G2, PRKCI, HDAC3, CDK16, PRKACA, CILK1, SORBS3, FKBP8, CDC42BPG, DMPK, LYN, DUSP4, PKMYT1, IQGAP1, CDK6, HSP90AA1, PNCK, MEPCE, EPHB1, ERN1, SCYL2,
MYLK, SHC1, NRAS, GSK3A, ELAVL1, TNF, FGR, SHC2, ARHGEF37, CSK, DAPK2, ARRB1, TRIM28, TNIK, FGD2, ABL2, SRMS, SCYL1, STK40, STK4, AURKC, WASF2, SH2D3C, GRB2, GAK,
MAPK7, NEK9, EPHA3, BRAF, MAPK8IP3, CENPB, PRKG2, KALRN, DVL1, ERBB3, RASA1, PGLS, CDK4, SOS2, NIM1K, PHKG2, RPS6KA3, PRKAA1, TYK2, PRKD2, BMPR1B, MAP3K19, ARRB2, HSP90AB1, AKT1,
ZAP70, TAOK2, PRKACB, PTK2, RPS6KB1, CDC42EP1, OBSCN, CRK, CDC42, MAP2K4, MAP4K3, BRF2, CCNA2, RIPOR2, PRKCH, MAP4K2, PKN1, RYK, TSSK1B, CDC37, RPE, GRIN2B, MAP4K4, LTK, CSNK1E,
DVL3, CDKN2A, ARHGAP4, HIPK2, PRKCB, NUP62, MAP3K21, MAPKAPK2, CDK2, AURKB, SQSTM1, JAK1, SFN, GRIN1, CSNK2A2, CDK1, RPS6KA2, MAP3K3, RAD23B, SYK, PRKCD, GNB1, BMX, MYLK2, CNKSR1,
LRRK2, TRAF4, DCLK2, PPP1R12C, TEK, GNAI2, CCND1, SH2B2, NR3C1, TRIB3, RAC1, ULK3, GRIN2D, NEK2, MARK4, CTNNB1, CFL1, EGFR, PRKACG, MAP2K6, MCF2L, MAP3K11, YWHAE, MAP3K20, MKNK2,
IGF1R, SMG5, MAPKAPK3, TP53, PAK5, PDLIM5, GBF1, MAPK3, CDK5, ERBB2, PLK3, TSSK6, DUSP10, CSNK2A3, AURKA, CDKL1, MAST1, MAP3K1, MADD, COPS5, HIPK3, MAPK6, ARAF, SIPA1, STK24,
MELK, ART3, CAPN1, PRKCZ, ULK2, STK39, DHX37, DAPK3, IRAK1, NCK2, PPP2R1A, DLG1, DVL2, FGFR1, RPL27A, YWHAZ, MAP3K5, CRKL, RPS6KA6, JAK2, STRADA, MAST4, PTK6, OXSR1, CLK2,
FOXO1, GRAP2, CCND3, MAP3K7, CAMK1, RIPK1, MAP3K10, SIK3, MAST2, MEN1, YWHAH, STRADB, DYRK1B, MAPK15, WDR83, SRPK1, VAV1, PKM, ABL1, PHKG1, STK26, MAP3K2, CAMKK1, HRAS, ICMT,
PPP2CB, MAST3, RHOT2, TAX1BP3, SHC3, TIAM1, RGS12, DOK1, RAB4B, CHEK1, YWHAB, NRBP2, G3BP1, TSSK2, CDC42BPB, ILK, AR, LIG4, NTRK1, ARHGEF19, VCP, EPHA8, PSKH2, COQ8B, CDC42EP5,
CUL3, BCR, PKN3, TAOK3, YES1, CDK8, IKBKB, RPS6KA4, HGS, RFXANK, CIT, FGFR4, RPS6KB2, MAK, FRK, EZR, PEX14, STK38, GRK6, ROR2, CDK3, PRKCQ, ZNF207, STK16, NEK8,
NFE2L2, NEK1, NRBP1, MAPK8, UBXN6
